Disease: NEURODEGENERATION, CHILDHOOD-ONSET, WITH MULTISYSTEM INVOLVEMENT DUE TO MITOCHONDRIAL DYSFUNCTION
Species: Rattus norvegicus
Database: Rat Genome Database disease ontology annotations
Description: This disease is an autosomal recessive syndromic disorder characterized primarily by neurologic deficits. Patients show global developmental delay and variably impaired intellectual development with speech delay apparent from infancy. Affected individuals have hypotonia, poor feeding, poor overall growth, and respiratory distress early in life. The disorder is progressive and has features suggestive of a mitochondrial disorder: cataracts, cardiomyopathy, diabetes mellitus, combined oxidative phosphorylation deficiency, and increased lactate.
Identifier: DOID:9007987
Synonyms: CONDMIM; LETM1-RELATED CONDITION
Parent terms: is a neurodegenerative disease; is a Multiple Abnormalities
Evidence codes: ISO sequence orthology

Genes annotated directly (1):
- Letm1 (leucine zipper and EF-hand containing transmembrane protein 1): ISO from OMIM; ISO from ClinVar PMID:25741868
